Organism: Schizosaccharomyces pombe
Source: PomBase single-locus phenotype annotations

Genes whose perturbation gives this phenotype (7):
- atf1 (Atf-CREB family transcription factor Atf1): atf1- (unknown, Not assayed or wild type, transcript expression level) PMID:18820678
- pka1 (cAMP-dependent protein kinase catalytic subunit Pka1): pka1delta (deletion, quantitative PCR) PMID:34086083
- ppk9 (serine/threonine protein kinase Ppk9): ppk9delta (deletion, transcript expression level) PMID:22140232
- rcd1 (CCR4-NOT complex subunit Rcd1): rcd1delta (deletion, transcript expression level) PMID:9447985
- rst2 (DNA-binding transcription factor, glucose starvation sensing, Rst2): rst2- (unknown, Not assayed or wild type, transcript expression level) PMID:18820678
- rsv1 (DNA-binding transcription repressor Rsv1): rsv1delta (deletion, transcript expression level) PMID:9372444
- wis1 (mitogen-activated protein kinase kinase Wis1): wis1delta (deletion, transcript expression level) PMID:9372444

Phenotype: normal RNA level during glucose starvation
A cell phenotype in which the amount of RNA measured in a cell that is subject to glucose starvation is normal (i.e. indistinguishable from wild type). Total RNA or a specific RNA, such as the mRNA transcribed from a gene of interest, may be affected.
Identifier: FYPO:0004171
Synonyms: normal cellular RNA level during glucose starvation; normal RNA level during cellular response to glucose starvation; normal RNA level during glucose depletion; normal RNA level during glucose deprivation; normal transcript level during glucose starvation
Parent terms: is a normal RNA level
